Set: GOBP_FLAVONOID_METABOLIC_PROCESS
Species: Mus musculus
Database: MSigDB 2026.2.Mm, GO biological process
Description: flavonoid metabolic process
Exact source: GO:0009812

Members (10):
Cyp1a1 Lct Sult1b1 Ugt1a1 Ugt1a2 Ugt1a6a Ugt1a6b Ugt1a7c Ugt1a8 Ugt1a9
